Organism: Saccharomyces cerevisiae S288C
Source: Saccharomyces Genome Database phenotype annotations

Genes whose perturbation gives this phenotype (5):
- NTG1 (bifunctional N-glycosylase/AP lyase NTG1): null, classical genetics PMID:8855249
- MMS1 (Mms1p): null, classical genetics PMID:11810260
- DNL4 (DNA ligase (ATP) DNL4): null, classical genetics PMID:9242411; null, classical genetics PMID:9271115
- UNG1 (uracil-DNA glycosylase): null, classical genetics PMID:16863931
- APN1 (DNA-(apurinic or apyrimidinic site) lyase APN1): null, classical genetics PMID:16863931

Phenotype: gamma ray resistance: normal
The level of resistance to gamma radiation.
